corticotropin-releasing hormone receptor activity
Mus musculus, Gene Ontology annotations

Combining with corticotropin-releasing hormone and transmitting the signal to initiate a change in cell activity.

Identifier: GO:0043404
Synonyms: adrenocorticotropin-releasing hormone receptor activity; corticotropin-releasing factor receptor activity; CRF receptor activity; CRH receptor activity
Parent terms: is a signaling receptor activity
Aspect: molecular function
Evidence codes: IBA biological aspect of ancestor; ISO sequence orthology

Genes annotated directly (2):
- Crhr1 (corticotropin releasing hormone receptor 1): enables, IBA; ISO
- Crhr2 (corticotropin releasing hormone receptor 2): enables, IBA; ISO
